# Regulatory T (Treg) cell, Undefined

Organism: Mus musculus
Source: CellMarker 2.0
Tissue: Undefined
Condition: normal

Marker genes (32):
- Acp2 (acid phosphatase 2, lysosomal): reported as LAP; company (PMID )
- Ccr8 (C-C motif chemokine receptor 8): experiment (PMID 33900375)
- Cd101 (CD101 antigen): company (PMID )
- Cd109 (CD109 antigen): reported as GARP; company (PMID )
- CD304: company (PMID )
- CD357: company (PMID )
- Cd3e (CD3 antigen, epsilon polypeptide): reported as CD3; company (PMID )
- Cd4 (CD4 antigen): company (PMID )
- Cnot6 (CCR4-NOT transcription complex, subunit 6): reported as CCR4; experiment (PMID 33900375)
- Ctla4 (cytotoxic T-lymphocyte-associated protein 4): experiment (PMID 35332699)
- Entpd1 (ectonucleoside triphosphate diphosphohydrolase 1): company (PMID )
- Foxp3 (forkhead box P3): experiment (PMID 33900375)
- FR4: company (PMID )
- Ikzf2 (IKAROS family zinc finger 2): reported as Helios; company (PMID ); experiment (PMID 33900375)
- Ikzf4 (IKAROS family zinc finger 4): reported as Eos; company (PMID )
- IL-35: company (PMID )
- Il10 (interleukin 10): company (PMID )
- Il1r1 (interleukin 1 receptor, type I): reported as CD121a, CD121b; company (PMID )
- Il2ra (interleukin 2 receptor, alpha chain): experiment (PMID 35332699)
- Itga2 (integrin alpha 2): experiment (PMID 28929191)
- Lag3 (lymphocyte-activation gene 3): experiment (PMID 35332699)
- Mki67 (antigen identified by monoclonal antibody Ki 67): reported as Ki67; company (PMID )
- Nrp1 (neuropilin 1): experiment (PMID 14991591)
- Nt5e (5' nucleotidase, ecto): reported as CD73; company (PMID )
- Ptprc (protein tyrosine phosphatase receptor type C): company (PMID )
- Rel (Rel proto-oncogene, NFKB subunit): reported as c-Rel; company (PMID )
- Stat5a (signal transducer and activator of transcription 5A): reported as STAT5; company (PMID )
- TGF-beta: company (PMID )
- Tigit (T cell immunoreceptor with Ig and ITIM domains): company (PMID )
- Tnfrsf18 (tumor necrosis factor receptor superfamily, member 18): experiment (PMID 33900375)
- Tnfrsf4 (tumor necrosis factor receptor superfamily, member 4): experiment (PMID 33900375)
- Tnfrsf9 (tumor necrosis factor receptor superfamily, member 9): company (PMID )

Cell Ontology: CL:0000815
Papers: Neuropilin-1: a surface marker of regulatory T cells. European journal of immunology 2004 (PMID 14991591) | Overview of LAG-3-Expressing, IL-10-Producing Regulatory T Cells. Current topics in microbiology and immunology 2017 (PMID 28929191) | Involvement of Tumor Necrosis Factor Receptor Type II in FoxP3 Stability and as a Marker of Treg Cells Specifically Expanded by Anti–Tumor Necrosis Factor Treatments in Rheumatoid Arthritis. Arthritis & rheumatology (Hoboken, N.J.) 2019 (PMID 31609517) | STARTRAC analyses of scRNAseq data from tumor models reveal T cell dynamics and therapeutic targets. The Journal of experimental medicine 2021 (PMID 33900375) | Aorta Regulatory T Cells with a Tissue-Specific Phenotype and Function Promote Tissue Repair through Tff1 in Abdominal Aortic Aneurysms. Advanced science (Weinheim, Baden-Wurttemberg, Germany) 2022 (PMID 35332699)
